congenital muscular dystrophy-dystroglycanopathy type A3
Danio rerio, Alliance of Genome Resources disease annotations

A congenital muscular dystrophy-dystroglycanopathy type A that has material basis in homozygous or compound heterozygous mutation in POMGNT1 on 1p34.1.

Identifier: DOID:0111236
Synonyms: congenital muscular dystrophy-dystroglycanopathy with brain and eye anomalies type A3; MDDGA3; muscular dystrophy-dystroglycanopathy (congenital with brain and eye anomalies), type A, 3; Walker-Warburg syndrome or muscle-eye-brain disease, POMGNT1-related
Parent terms: is a congenital muscular dystrophy-dystroglycanopathy type A
Evidence codes: IEA electronic annotation

Associated genes (1):
- pomgnt1 (protein O-linked mannose N-acetylglucosaminyltransferase 1 (beta 1,2-)): implicated via orthology, IEA based on POMGNT1 (Hsa)
